# Schwann cell precursor, Embryo

Organism: Mus musculus
Source: CellMarker 2.0
Tissue: Embryo
Condition: normal

Marker genes (2):
- Cdh19 (cadherin 19, type 2): experiment (PMID 30787437)
- Plp1 (proteolipid protein (myelin) 1): experiment (PMID 30787437)

Papers: The single-cell transcriptional landscape of mammalian organogenesis. Nature 2019 (PMID 30787437)
